Relations of Homo sapiens NPDC1 in MSigDB transcription factor motif sets, through Pathway Commons

NPDC1 has its expression controlled by FOXF2; MAZ; NRF1; PTF1A; SP1.